Relations of Homo sapiens BCL2L2 in curated interaction databases, through Pathway Commons

BCL2L2 interacts with ANKS6 (IntAct/BioGRID) [PMID 32296183]; APOC1 (IntAct/BioGRID) [PMID 32296183]; APOC2 (BioGRID) [PMID 32296183]; APOC4 (IntAct/BioGRID) [PMID 32296183]; ATP5PF (IntAct/BioGRID) [PMID 32296183]; BAD (BIND/IntAct/DIP/BioGRID/HPRD) [PMID 10381646, 11483855, 12115603, 15694340, 16697956, 20603619 and 2 more]; BAK1 (IntAct/BioGRID) [PMID 10381646, 25115399, 25416956, 32296183]; BAX (IntAct/DIP/BioGRID) [PMID 10381646, 17289999, 18981409, 21199865, 25115399, 28514442 and 1 more]; BBC3 (BIND/IntAct/BioGRID/HPRD) [PMID 15694340, 16697956, 28514442, 33961781]; BCL2L11 (BIND/IntAct/BioGRID/HPRD) [PMID 9430630, 9731710, 15694340, 16697956, 17289999, 21199865 and 3 more]; BHLHA9 (IntAct/BioGRID) [PMID 32296183]; BID (BIND/IntAct/BioGRID/HPRD) [PMID 15694340, 16697956, 17289999, 28514442, 33961781]; BIK (BIND/IntAct/BioGRID/HPRD) [PMID 10381646, 15694340, 16697956, 25416956, 27107012, 30217970 and 1 more]; BMF (BIND/IntAct/BioGRID/HPRD) [PMID 11546872, 15694340, 25416956, 32296183]; BNIP3 (BioGRID) [PMID 30217970]; BNIP5 (IntAct/BioGRID) [PMID 32296183]; C10orf67 (IntAct/BioGRID) [PMID 32296183]; CD79A (IntAct/BioGRID) [PMID 32296183]; CDH1 (BioGRID) [PMID 25468996]; CHODL (IntAct/BioGRID) [PMID 32296183]; CIDEB (IntAct/BioGRID) [PMID 32296183]; CISD2 (IntAct/BioGRID) [PMID 32296183]; CLDN7 (IntAct/BioGRID) [PMID 32296183]; ELAVL1 (BioGRID) [PMID 19322201]; ERGIC3 (IntAct) [PMID 32296183].
BCL2L2 interacts with ERVFRD-1 (IntAct/BioGRID) [PMID 32296183]; FATE1 (IntAct/BioGRID) [PMID 25416956, 32296183]; FGF14 (IntAct) [PMID 32296183]; G0S2 (IntAct/BioGRID) [PMID 32296183]; GABARAPL2 (IntAct) [PMID 20562859]; GORAB (IntAct/BioGRID) [PMID 32296183]; GPR151 (IntAct/BioGRID) [PMID 32296183]; GPX8 (IntAct/BioGRID) [PMID 32296183]; HNRNPH1 (BioGRID) [PMID 26760575]; HRK (BIND/IntAct/BioGRID/HPRD) [PMID 15694340]; IKZF1 (IntAct) [PMID 27107012]; KASH5 (IntAct/BioGRID) [PMID 25416956, 27107012, 32296183]; KCNJ6 (IntAct/BioGRID) [PMID 32296183]; LMNA (BioGRID) [PMID 24623722]; LRP10 (IntAct) [PMID 32296183]; LRRIQ1 (BioGRID) [PMID 32296183]; MGST2 (IntAct/BioGRID) [PMID 32296183]; MUC1 (IntAct/BioGRID) [PMID 32296183]; NKAPD1 (IntAct/BioGRID) [PMID 28514442]; NUP42 (BioGRID) [PMID 33961781]; PABPC4 (BioGRID) [PMID 35271311]; PANX1 (IntAct/BioGRID) [PMID 32296183]; PINK1 (BioGRID) [PMID 24999239]; PMAIP1 (IntAct) [PMID 15694340]; PPP1CA (BioGRID/HPRD) [PMID 12115603].
BCL2L2 interacts with PRKN (BioGRID) [PMID 24999239]; PRNP (BioGRID) [PMID 36543142]; PRP4K (BioGRID) [PMID 35271311]; PSCA (BioGRID) [PMID 32296183]; RHBDD2 (IntAct/BioGRID) [PMID 32296183]; RTL10 (IntAct) [PMID 23055042]; S100B (IntAct/BioGRID) [PMID 27107012]; SAR1A (IntAct/BioGRID) [PMID 32296183]; SGPL1 (IntAct/BioGRID) [PMID 32296183]; SLC27A2 (IntAct/BioGRID) [PMID 28514442, 33961781]; SLC35C2 (IntAct/BioGRID) [PMID 32296183]; SLC35E3 (IntAct/BioGRID) [PMID 32296183]; SLC39A2 (IntAct/BioGRID) [PMID 32296183]; SLC39A6 (IntAct/BioGRID) [PMID 32296183]; STOM (IntAct/BioGRID) [PMID 32296183]; SUSD3 (IntAct/BioGRID) [PMID 32296183]; TCF4 (IntAct/BioGRID) [PMID 25416956]; TEX11 (IntAct/BioGRID) [PMID 27107012]; THOC2 (BioGRID) [PMID 26496610]; THOC7 (IntAct/BioGRID) [PMID 26496610]; TMEM139 (IntAct/BioGRID) [PMID 32296183]; TMEM179B (IntAct) [PMID 32296183]; TMX1 (IntAct/BioGRID) [PMID 32296183]; TP53 (BioGRID) [PMID 24491548, 25115399]; TP53BP2 (IntAct/DIP) [PMID 18448430, 18719108].
BCL2L2 interacts with TRIM32 (BioGRID) [PMID 33691199].
BCL2L2 is in a complex with BIK (IntAct) [PMID 14681455].